# CAL-62

Organism: Homo sapiens
Source: Harmonizome dataset Sanger Dependency Map Cancer Cell Line Proteomics
Set type: cell line
Association: gene-cell line associations by differential expression of genes across cell lines
Measurement: protein expression by mass spectrometry

cell line derived from Thyroid Gland Carcinoma Tumour (Cell Model Passports, SIDM00931)

Higher abundance (99):
- AATF (apoptosis antagonizing transcription factor)
- ABHD10 (abhydrolase domain containing 10, depalmitoylase)
- ABT1 (activator of basal transcription 1)
- ACAD9 (acyl-CoA dehydrogenase family member 9)
- ADAMTS12 (ADAM metallopeptidase with thrombospondin type 1 motif 12)
- AHCTF1 (AT-hook containing transcription factor 1)
- AK3 (adenylate kinase 3)
- ALDH18A1 (aldehyde dehydrogenase 18 family member A1)
- ANKS6 (ankyrin repeat and sterile alpha motif domain containing 6)
- C12orf43 (chromosome 12 open reading frame 43)
- CCDC59 (coiled-coil domain containing 59)
- CCDC86 (coiled-coil domain containing 86)
- CD59 (CD59 molecule (CD59 blood group))
- CDC5L (cell division cycle 5 like)
- CDKAL1 (CDKAL1 threonylcarbamoyladenosine tRNA methylthiotransferase)
- CLPX (caseinolytic mitochondrial matrix peptidase chaperone subunit X)
- CMSS1 (cms1 ribosomal small subunit homolog)
- CTSH (cathepsin H)
- CTU2 (cytosolic thiouridylase subunit 2)
- DDX10 (DEAD-box helicase 10)
- DDX50 (DExD-box helicase 50)
- DDX51 (DEAD-box helicase 51)
- DEK (DEK proto-oncogene)
- ESF1 (ESF1 nucleolar pre-rRNA processing protein)
- EXOSC5 (exosome component 5)
- FOSL1 (FOS like 1, AP-1 transcription factor subunit)
- GFM1 (G elongation factor mitochondrial 1)
- GLYCTK (glycerate kinase)
- GRAMD1C (GRAM domain containing 1C)
- HDDC3 (HD domain containing 3)
- HMGA1 (high mobility group AT-hook 1)
- HNRNPAB (heterogeneous nuclear ribonucleoprotein A/B)
- IMMT (inner membrane mitochondrial protein)
- KHK (ketohexokinase)
- KPNA4 (karyopherin subunit alpha 4)
- KRR1 (KRR1 small subunit processome component)
- LAS1L (LAS1 like ribosome biogenesis factor)
- LMNB2 (lamin B2)
- MRPL9 (mitochondrial ribosomal protein L9)
- MRPS12 (mitochondrial ribosomal protein S12)
- MRPS16 (mitochondrial ribosomal protein S16)
- MRPS22 (mitochondrial ribosomal protein S22)
- MTO1 (mitochondrial tRNA translation optimization 1)
- MYBBP1A (MYB binding protein 1a)
- NAT10 (N-acetyltransferase 10)
- NCOA5 (nuclear receptor coactivator 5)
- NEDE (nephropathy, progressive, with deafness)
- NOL10 (nucleolar protein 10)
- NOL7 (nucleolar protein 7)
- NOP56 (NOP56 ribonucleoprotein)
- NOP58 (NOP58 ribonucleoprotein)
- NOP9 (NOP9 nucleolar protein)
- NUP107 (nucleoporin 107)
- NUP133 (nucleoporin 133)
- NUP153 (nucleoporin 153)
- NUP188 (nucleoporin 188)
- NUP50 (nucleoporin 50)
- NUP93 (nucleoporin 93)
- OXA1L (OXA1L mitochondrial inner membrane insertase)
- PAM16 (presequence translocase associated motor 16)
- PELP1 (proline, glutamate and leucine rich protein 1)
- PES1 (pescadillo ribosomal biogenesis factor 1)
- PLCG2 (phospholipase C gamma 2)
- PMPCA (peptidase, mitochondrial processing subunit alpha)
- PMPCB (peptidase, mitochondrial processing subunit beta)
- PRPF19 (pre-mRNA processing factor 19)
- PRR3 (proline rich 3)
- PTPRA (protein tyrosine phosphatase receptor type A)
- PUM3 (pumilio RNA binding family member 3)
- RAE1 (ribonucleic acid export 1)
- RBM14 (RNA binding motif protein 14)
- RBM28 (RNA binding motif protein 28)
- RRP8 (ribosomal RNA processing 8)
- RRP9 (ribosomal RNA processing 9, U3 small nucleolar RNA binding protein)
- SERINC1 (serine incorporator 1)
- SNAPC4 (small nuclear RNA activating complex polypeptide 4)
- SNRNP70 (small nuclear ribonucleoprotein U1 subunit 70)
- SNX33 (sorting nexin 33)
- SSNA1 (SS nuclear autoantigen 1)
- STAU1 (staufen double-stranded RNA binding protein 1)
- STOML2 (stomatin like 2)
- TAMM41 (TAM41 mitochondrial translocator assembly and maintenance homolog)
- TCHH (trichohyalin)
- TFAM (transcription factor A, mitochondrial)
- TOMM22 (translocase of outer mitochondrial membrane 22)
- TOP1 (DNA topoisomerase I)
- TRMT10C (tRNA methyltransferase 10C, mitochondrial RNase P subunit)
- TRNT1 (tRNA nucleotidyl transferase 1)
- TSLIG3A (tRNA splicing ligase complex subunit 3A)
- U2SURP (U2 snRNP associated SURP domain containing)
- UHRF2 (ubiquitin like with PHD and ring finger domains 2)
- WDR18 (WD repeat domain 18)
- WDR43 (WD repeat domain 43)
- WDR74 (WD repeat domain 74)
- XRN2 (5'-3' exoribonuclease 2)
- YLPM1 (YLP motif containing 1)
- YME1L1 (YME1 like 1 ATPase)
- ZNF185 (zinc finger protein 185 with LIM domain)
- ZNF592 (zinc finger protein 592)

Lower abundance (100):
ABI2, AGRN, ANKRD17, ARHGEF7, BAG4, BASP1, BCAR1, CASP3, CASP7, CCDC91, CDK4, CHCHD7, CHMP4A, CHMP7, CIMIP2A, CKB, CLASP2, COL18A1, COPG2, CORO7, CPQ, DAB2IP, DCAF7, DGKA, DNM1P26,
DNMT3A, DTNA, FDPS, FECH, FRRS1, FYCO1, GABPA, GGA1, GGA2, GNE, GPR180, GRIPAP1, GSK3A, HDDC2, HLA-DRB1, HSF1, IDH1, IDI1, KIFC3, LIN28B, LOC105371242, LYSMD2, MAL2, MAP3K7, MAPKAPK5,
MED8, MEF2D, METTL9, MICALL1, MME, MOV10, MVB12A, NDUFA1, NGLY1, NTF3, NTM, NUDT1, OAS3, OSGEPL1, PARS2, PCIF1, PCYOX1L, PCYT1B, PDRG1, PFKL, PGS1, PIM1, POLE, PPP2CB, PPP4R2,
PSMB8, RAB2B, RAC3, RBMS3, RHOB, RHOD, SERPINA5, SLC44A1, SNAPIN, SOX2, SOX6, STK10, STMN3, SYDE1, TBC1D24, TDRD3, TMEM184C, TPMT, TRMT2A, TUBGCP6, URM1, UXT, VPS36, WDR4, XPNPEP1

Link: https://cellmodelpassports.sanger.ac.uk/passports/SIDM00931
